# central nervous system disease

Organism: Caenorhabditis elegans
Source: Alliance of Genome Resources disease annotations
Further genes annotated only to more specific terms: 3105
Evidence codes: IEA electronic annotation

A nervous system disease that affects either the spinal cord (myelopathy) or brain (encephalopathy) of the central nervous system.

Associated genes (9):
- aco-2 (putative aconitate hydratase, mitochondrial): implicated via orthology, IEA based on ACO1 (Sce)
- ccm-3 (Programmed cell death protein 10 homolog): implicated via orthology, IEA based on PDCD10 (Hsa)
- glr-1 (Glutamate receptor 1): implicated via orthology, IEA based on GluRIA (Dme)
- glr-2 (Glutamate receptor 2): implicated via orthology, IEA based on GluRIA (Dme)
- ifbp-1 (Interferon regulatory factor 2-binding protein 1 & 2 zinc finger domain-containing protein;Interferon regulatory factor 2-binding protein 1/2-like C3HC4 zinc finger domain-containing protein): implicated via orthology, IEA based on Pits (Dme)
- isw-1 (Chromatin-remodeling complex ATPase chain isw-1): implicated via orthology, IEA based on Iswi (Dme)
- kin-18 (Serine/threonine-protein kinase SULU): implicated via orthology, IEA based on Tao (Dme)
- sod-2 (Superoxide dismutase): implicated via orthology, IEA based on SOD2 (Hsa)
- sod-3 (Superoxide dismutase): implicated via orthology, IEA based on SOD2 (Hsa)

Identifier: DOID:331
Synonyms: central nervous system diseases; central nervous system disorder; CNS Disease; CNS disorder
Parent terms: is a nervous system disease
Child terms with annotated genes: autoimmune disease of central nervous system (103); endocrine-cerebro-osteodysplasia syndrome (1); hyperekplexia (20); hemiplegia (1); ocular motility disease (54); quadriplegia (1); neurodegenerative disease (1404); spinal cord disease (449); movement disease (655); paraplegia (88); encephalomyelitis (59); Central Nervous System Infections (65); Central Nervous System Neoplasms (320); brain disease (2784); meningitis (45)
